Organism: Homo sapiens
Source: Harmonizome dataset GeneRIF Biological Term Annotations
Set type: biological term
Association: gene-biological term associations from literature-supported statements describing functions of genes
Measurement: association by literature curation

Genes (8):
ADCY5, BDNF, NGF, P2RX7, P2RY1, P2RY13, PDGFA, SLC6A4

Gene list: neurotropic
